# hydrolase activity

Organism: Xenopus laevis
Source: Gene Ontology annotations
Aspect: molecular function
Further genes annotated only to more specific terms: 2002
Evidence codes: IEA electronic annotation; ISS sequence or structural similarity

Catalysis of the hydrolysis of various bonds, e.g. C-O, C-N, C-C, phosphoric anhydride bonds, etc.

Genes annotated directly (2):
- cmbl.L (carboxymethylenebutenolidase homolog L homeolog): enables, IEA; ISS
- fignl1.L (fidgetin-like 1 L homeolog): enables, ISS

Genes annotated directly: enables, IEA (178):
aadac.L, aadac.S, aadacl4.S, abhd15.L, abhd15.S, abhd4.L, abhd4.S, acmsd.L, acp5.L, acp5.S, acp7.L, acy1.2.L, acy1.S, adat2.L, adprm.2.L, adprm.L, aga.L, amdhd1.L, amdhd2.L, asrgl1.L, atxn3.L, atxn3.S, capn1.L, capn10l.L, capn11.L,
capn11.S, capn12.L, capn13.L, capn13.S, capn15.L, capn15.S, capn2.L, capn2.S, capn3.L, capn5.L, capn5.S, capn7.L, capn8.2.L, capn8.3.L, capn8.4.L, capn8.5.L, capn8.L, capn9.L, capn9.S, cda.L, cda.S, cdadc1.S, cndp1.L, cndp2.L, cndp2.S,
cpped1.L, crmp1.L, crmp1.S, dbr1.L, dbr1.S, dcp2.L, dcp2.S, dcps.L, dctd.L, dffb.S, dhx58.L, dhx58.S, dpys.L, dpysl2.L, dpysl2.S, dpysl3.L, dpysl3.S, dpysl4.L, dpysl4.S, dpysl5.S, dusp11.2.S, dusp11.L, dusp11.S, endod1.L, enpp1.L,
enpp2.L, enpp2.S, enpp3.L, entpd1.L, entpd1.S, entpd2.L, entpd3.L, entpd4.L, entpd4.S, entpd5.L, entpd6.L, entpd7.L, ercc3.L, exog.L, gda.L, ggh.2.L, ggh.L, gnpda1.L, gnpda1.S, helz.L, ifih1.L, josd1.L, josd1.S, josd2.L, lipe.L,
lipe.S, lypla1.L, lypla1.S, lypla2.L, lypla2.S, lyplal1.L, mppe1.L, mpped2.L, mpped2.S, mre11.L, nanp.L, nceh1.L, nceh1.S, ndst1.L, ndst1.S, ndst2.L, ndst4.S, neil2.L, neil3.L, nit1.S, notum.L, notum.S, nt5e.L, nt5e.S, nudt12.L,
nudt12.S, nudt13.L, nudt18.S, nudt2.S, nudt4.L, nudt4.S, nudt5.L, nudt5.S, nudt6.L, oplah.L, otub1.L, otub1.S, otub2.S, pla2g4f.L, pm20d1.L, pm20d2.L, pnpla1.L, pnpla1.S, pnpla2.L, pnpla2.S, pnpla3.L, pnpla4.L, ppef1.L, ppp1ca.L, ppp1cb.L,
ppp1cc.L, ppp1cc.S, ppp2ca.S, ppp2cal.S, ppp2cb.S, ppp3ca.L, ppp3ca.S, ppp3cb.L, ppp3cc.L, ppp3cc.S, ppp4c.S, ppp5c.L, ppp5c.S, ppp6c.S, rbbp9.L, rida.L, rida.S, rnpepl1.S, smpd1.L, smpdl3a.L, tmem62.L, tmem62.S, upf1.L, upf1.S, vcp.S,
XB5844015.L, XB5856157.L, XB5950266.L

Identifier: GO:0016787
Parent terms: is a catalytic activity
Child terms with annotated genes: peptidase activity (625); hydrolase activity, acting on ester bonds (606); hydrolase activity, acting on glycosyl bonds (108); hydrolase activity, acting on ether bonds (8); hydrolase activity, acting on carbon-nitrogen (but not peptide) bonds (123); hydrolase activity, acting on acid anhydrides (696); hydrolase activity, acting on carbon-carbon bonds (3); hydrolase activity, acting on phosphorus-nitrogen bonds (1); serine hydrolase activity (152); protein-phosphatidylethanolamide deconjugating activity (8); hydrolase activity, acting on carbon-sulfur bonds (4); cytosine C-5 DNA demethylase activity (1); palmitoyl hydrolase activity (22)
